iModulon: sgrT
Organism: Escherichia coli K-12
Source: iModulonDB, PRECISE 278
Method: independent component analysis of RNA-seq profiles; genes with weights of opposite sign move in opposite directions
Function: Contains single dominating gene: sgrT
Category: Biological Enrichment

Genes (4):
- sgrT (PtsG glucose transporter inhibitor): weight +0.492
- pgi (glucose-6-phosphate isomerase): weight -0.167
- ecnA (entericidin A lipoprotein, antidote to entericidin B): weight +0.105
- yoaK (putative membrane protein YoaK): weight +0.101
